Organism: Bos taurus
Source: Gene Ontology annotations
Aspect: biological process
Evidence codes: IEA electronic annotation

Genes annotated directly (1):
- TRAF3IP2 (TRAF3 interacting protein 2): involved in, IEA

Further genes annotated to more specific terms (2):
- CCL3 (chemokine (C-C motif) ligand 3)
- VAMP7 (vesicle associated membrane protein 7)

GO term: eosinophil mediated immunity
Any process involved in the carrying out of an immune response by an eosinophil.
Identifier: GO:0002447
Parent terms: is a myeloid leukocyte mediated immunity
Child terms with annotated genes: eosinophil degranulation (2)
